Organism: Homo sapiens
Source: Enrichr library Rummagene signatures
Set type: gene sets mined from supplementary tables of open-access papers
Resource: https://rummagene.com/

Labelled down (16):
- SLC25A22 (solute carrier family 25 member 22)
- CTXN1 (cortexin 1)
- CCDC92 (coiled-coil domain containing 92)
- THBS4 (thrombospondin 4)
- TPGS2 (tubulin polyglutamylase complex subunit 2)
- PRPS1 (phosphoribosyl pyrophosphate synthetase 1)
- FBXO17 (F-box protein 17)
- MIMS2 (mitochondrial inner membrane structural 2)
- NUDT16 (nudix hydrolase 16)
- RCC2 (regulator of chromosome condensation 2)
- TCF3 (transcription factor 3)
- AIF1L (allograft inflammatory factor 1 like)
- GBA1 (glucosylceramidase beta 1)
- FAR2 (fatty acyl-CoA reductase 2)
- ENSA (endosulfine alpha)
- AHNAK (AHNAK nucleoprotein)

Set: PMC4288173-supp Gku1278 nar-02107-v-2014-File011.xlsx-Total Down-Both
Study: PMC4288173
